Organism: Homo sapiens
Source: Enrichr library Virus-Host PPI P-HIPSTer 2020
Set type: human proteins that interact, or are predicted to interact, with a virus or viral protein
Resource: http://phipster.org/

Genes (16):
ATM, B2M, CUL3, CXADR, EGFR, GRB2, HLA-DMA, NMT1, SQSTM1, SRC, STAT1, STAT3, SUMO1, UBC, UBD, VCAM1

Gene set: Echovirus E3 VP4
